PD179264
Homo sapiens, Probes & Drugs

Targets (4):
- PRKCE (protein kinase C epsilon): cellular pActivity 4.44
- CCND1 (cyclin D1): cellular pActivity 4.94
- CDK4 (cyclin dependent kinase 4): cellular pActivity 4.94
- EGFR (epidermal growth factor receptor): cellular pActivity 4.98
